# head mesenchyme

Organism: Danio rerio
Source: ZFIN single-gene phenotypes, by affected structure or process
Aspect: zebrafish anatomy

Mesoderm that will give rise, along with cranial neural crest cells, to connective tissue, bone and musculature in the head.

Genes whose perturbation gives this phenotype (1):
- arhgef7b (Rho guanine nucleotide exchange factor 7b): (position) arhgef7b<m292/m292> (IND) ZDB-PUB-070629-9

Further genes annotated to more specific terms (7):
- pax2a (paired box 2a)
- clcn7 (Cl-/H+ antiporter 7)
- myoc (myocilin)
- thraa (thyroid hormone receptor alpha a)
- cpamd8 (C3 and PZP like alpha-2-macroglobulin domain containing 8)
- adamtsl4 (ADAMTS like 4)
- dio3b (iodothyronine deiodinase 3b)

Identifier: ZFA:0000113
Parent terms: is a mesenchyme
Child terms with annotated genes: dental mesenchyme (1); periocular mesenchyme (6)
